Organism: Homo sapiens
Source: Rat Genome Database disease ontology annotations
Evidence codes: EXP inferred from experiment; IAGP association of genotype and phenotype

Genes annotated directly (2):
- FGFR1 (fibroblast growth factor receptor 1): EXP from CTD; IAGP from OMIM; IAGP from ClinVar PMID:10861678; 9 more
- FGFR2 (fibroblast growth factor receptor 2): EXP from CTD; IAGP from OMIM; IAGP from ClinVar PMID:10067911; 9 more

Disease: Jackson-Weiss syndrome
A syndrome characterized by craniosynostosis, midfacial hypoplasia, and foot malformations that has material basis in heterozygous mutation in the FGFR2 gene on chromosome 10q26.13.
Identifier: DOID:0111337
Synonyms: acrocephalosyndactyly Jackson Weiss type; craniosynostosis, midfacial hypoplasia, and foot abnormalities; craniosynostosis-midfacial hypoplasia-foot abnormalities syndrome; enlarged great toes and craniofacial abnormalities; JWS
Parent terms: is a autosomal recessive disease; is a syndrome; is a craniosynostosis; is a Congenital Foot Deformities
